PMC7923631-13046 2021 1890 MOESM1 ESM.docx-4-RNA-seq Total Up 180
Homo sapiens, Enrichr library Rummagene signatures

Study: PMC7923631
Set type: gene sets mined from supplementary tables of open-access papers
Resource: https://rummagene.com/

Labelled up (46):
- BMAL2 (basic helix-loop-helix ARNT like 2)
- CDC45 (cell division cycle 45)
- CDH3 (cadherin 3)
- CEACAM1 (CEA cell adhesion molecule 1)
- CEACAM5 (CEA cell adhesion molecule 5)
- CEACAM6 (CEA cell adhesion molecule 6)
- CEACAM7 (CEA cell adhesion molecule 7)
- CEMIP (cell migration inducing hyaluronidase 1)
- CENPM (centromere protein M)
- COL17A1 (collagen type XVII alpha 1 chain)
- CYP2W1 (cytochrome P450 family 2 subfamily W member 1)
- DSP (desmoplakin)
- ECT2 (epithelial cell transforming 2)
- ESRP1 (epithelial splicing regulatory protein 1)
- FERMT1 (FERM domain containing kindlin 1)
- FOXP3 (forkhead box P3)
- FXYD3 (FXYD domain containing ion transport regulator 3)
- GPRC5A (G protein-coupled receptor class C group 5 member A)
- GPRC5D (G protein-coupled receptor class C group 5 member D)
- HMGA1 (high mobility group AT-hook 1)
- HOXA13 (homeobox A13)
- HOXB6 (homeobox B6)
- HOXC8 (homeobox C8)
- IGSF9 (immunoglobulin superfamily member 9)
- KCNN4 (potassium calcium-activated channel subfamily N member 4)
- LAMC2 (laminin subunit gamma 2)
- MCM10 (minichromosome maintenance 10 replication initiation factor)
- MMP11 (matrix metallopeptidase 11)
- NTSR1 (neurotensin receptor 1)
- PLEK2 (pleckstrin 2)
- PNPLA3 (patatin like domain 3, 1-acylglycerol-3-phosphate O-acyltransferase)
- POLQ (DNA polymerase theta)
- PRSS33 (serine protease 33)
- PSG1 (pregnancy specific beta-1-glycoprotein 1)
- PSG3 (pregnancy specific beta-1-glycoprotein 3)
- PSG4 (pregnancy specific beta-1-glycoprotein 4)
- PSG6 (pregnancy specific beta-1-glycoprotein 6)
- PSG7 (pregnancy specific beta-1-glycoprotein 7)
- PSG8 (pregnancy specific beta-1-glycoprotein 8)
- PSG9 (pregnancy specific beta-1-glycoprotein 9)
- RASAL1 (RAS protein activator like 1)
- SALL4 (spalt like transcription factor 4)
- SLC12A3 (solute carrier family 12 member 3)
- SLC4A11 (solute carrier family 4 member 11)
- SQLE (squalene epoxidase)
- TRIP13 (thyroid hormone receptor interactor 13)
